Transcription factor: ZBTB17 (zinc finger and BTB domain containing 17)
Species: Homo sapiens
Database: ChEA3 tissue library, ovary
Content: genes co-expressed with the factor in samples of this tissue

Co-expressed genes (300):
BTBD2, MED16, WDR24, FZR1, CSK, MED24, MTG1, NCDN, TMEM259, FBXL14, PHRF1, MIB2, SBF1, NAA60, AKT1, MZF1, ATP13A1, HDAC5, TRAPPC12, TLE5, ARFGAP1, NCOR2, AMDHD2, REXO1, GMPPB,
VPS51, SH3GL1, CORO1B, PLEKHM2, HDAC10, PNPLA6, TTYH3, NOTCH1, INTS1, TOP3B, CTDP1, VEGFB, SDF4, WFS1, RABL6, PTPN23, SNX8, DVL1, PKD1P6, TMEM39B, LLGL1, KIAA2013, TSC2, HCFC1, NT5DC2,
TBCD, RNH1, GAK, RPTOR, PIGQ, SCNN1D, PANK4, PPP1R37, MYO9B, PLXNA1, EP400, RAB11B, LRP3, PLEKHG5, RIN3, DGKQ, B4GALNT4, SCAMP4, PLXNB2, FAAP100, NELFB, CAPN10, D2HGDH, TNK2, PALD1,
ABHD8, RNPEPL1, KATNB1, LONP1, PRPF40B, OBSCN, FAM174C, AP3D1, KDM4B, MAPK8IP3, NEURL4, DENND4B, TOLLIP, CSNK1D, ULK1, RARA, NPHP4, ARHGEF17, C1orf159, NPEPL1, TCF3, RAI1, PKN1, PTOV1, RABEP2,
DGKZ, UNKL, TMEM201, ANAPC2, VWF, KMT2B, AC005943.2, ZNF324, SIPA1, OGFOD3, NGFR, PCNX3, EXOC3, GPR137, ASPNAT, KCNJ12, VPS18, CFAP410, ZNF598, INTS11, RNF44, BRAT1, GMEB2, CDC42BPB, LRPAP1,
CLDN5, CICP14, CCDC71, E4F1, CASKIN2, MICALL2, CROCC, DHX34, CBX7, ZNF653, TRMT61A, DMWD, QTRT1, TUBGCP2, INF2, ACAP3, GRK2, PRPF31, DVL3, RFX1, WDR6, AHDC1, TAB1, UPF1, TWF2,
ACSF3, TEDC1, CEP131, WIZ, CDK10, DNAJC5, CHTF18, ABCA2, FBLN2, CLIP3, CDC5L, TELO2, SCAP, LMNA, GET4, RAB40C, ANKRD23, IDUA, IKBKG, DNAAF5, STIMATE, NOSIP, ABCC10, MYO1G, TNRC18,
RNF26, ABCD1, NSMF, FBXW5, CRTC1, STRN4, MAP4K2, MAN2B2, DMPK, CXXC1, PLXND1, MAP1S, AKAP8L, MICAL1, MAU2, SRCAP, TMEM94, GATD3, RBM14, EHMT1, PPP1R12C, ZNF710, AKAP17A, EPN1, NISCH,
SCYL1, RP11-1212A22.1, SLC9A8, FKBP8, SGSH, SPSB3, GNAI2, FAM171A2, MOB2, TYK2, PKD1P1, CPNE1, CRAMP1, MAN2C1, ZNF618, CORO1A, NDOR1, ENGASE, TRAF3, B4GALT7, ARHGAP4, PRR12, TMEM129, STK25, LRFN3,
POFUT2, BRD4, CLCN7, PPP1R9B, XAB2, EVI5L, LZTR1, WRAP73, POLD1, MAPK9, TBL3, LZTS2, PREX1, TRMT2A, NPRL3, PNKP, FUS, DBNL, INPP5E, ZDHHC8, ATN1, SKI, MGAT4B, TSPAN4, CTDSP1,
PACS2, MXD4, SETD1B, GIT1, ATP13A2, MGRN1, SLC12A4, SGSM2, RHBDF1, TMEM8B, RAPGEF1, EFEMP2, SDK2, WDR13, SETD1A, LSM14B, NEURL2, TMEM86B, MAP3K11, CIAO3, USP20, TESK1, KIF3C, CASTOR2, LMF2,
TMEM175, CHFR, ANKRD13D, SLC26A1, NCKIPSD, CANT1, KLHL26, PIGG, SART1, MAN2B1, CTXN1, ASPSCR1, TAF1C, FBN3, ADGRA2, RPS6KA4, FGFRL1, DHX30, MLST8, TMEM250, ABTB1, CHERP, RGS12, ROGDI, NOTCH3
